Organism: Homo sapiens
Source: Harmonizome dataset GeneRIF Biological Term Annotations
Set type: biological term
Association: gene-biological term associations from literature-supported statements describing functions of genes
Measurement: association by literature curation

Genes (8):
GABRA1, GABRB2, GABRG2, GLRA1, GLRB, SRD5A1, UGT2B15, UGT2B17

Set: androsterone
An androstanoid that is 5alpha-androstane having a hydroxy substituent at the 3alpha-position and an oxo group at the 17-position. It is a metabolite of dehydroepiandrosterone . (Chemical Entities of Biological Interest Ontology, CHEBI_16032)
